Disease: polycystic kidney disease 2
Species: Homo sapiens
Database: Rat Genome Database disease ontology annotations
Description: A autosomal dominant polycystic kidney disease that has material basis in autosomal dominant inheritance of mutation in the PKD2 gene on chromosome 4q22.1.
Identifier: DOID:0110859
Synonyms: adult polycystic kidney disease type 2; adult polycystic kidney disease, type II; APKD2; PKD2; polycystic kidney disease, type 2; polycystic kidney, type 2 autosomal dominant disease
Parent terms: is a autosomal dominant polycystic kidney disease
Evidence codes: IAGP association of genotype and phenotype; ISS sequence or structural similarity

Genes annotated directly (2):
- PKD1 (polycystin 1, transient receptor potential channel interacting): IAGP from ClinVar PMID:25741868
- PKD2 (polycystin 2, transient receptor potential cation channel): IAGP from ClinVar; IAGP from OMIM; IAGP from ClinVar PMID:10023895; 36 more
